Organism: Drosophila melanogaster
Source: FlyEnrichr library GO Biological Process 2018
Set type: genes annotated to a Gene Ontology biological process

Genes (140):
ara, pnt, CtBP, disco, scf, tj, Doc2, N, Su(var)205, CG11710, e(y)2b, lilli, Rcd5, CG40228, Lst8, bowl, MBD-R2, da, so, Chi, Mgtor, thoc5, lin, ftz-f1, bcd,
CG1894, GATAe, rictor, SNCF, REPTOR, Cdk12, MED6, CG17440, Asx, Hr3, fkh, ttk, eya, sc, Myb, lig, nht, CG3071, dgrn, tup, SoxN, Eip75B, brm, indra, MED19,
key, srp, vis, bap, Bx, twi, Rcd1, pnr, TFAM, ss, Doc3, apt, Abd-B, sv, CG17328, ci, Rtf1, retn, TfIIA-L, ac, sd, sug, Scr, H15, Dif,
Dfd, polybromo, CG43058, CG17806, Taf3, Nup75, br, ase, Brca2, FRG1, NELF-B, tgo, d4, Asciz, Rbfox1, ssp, arm, lola, Wbp2, dmpd, btd, MED17, z, tth, Jra,
MED16, Mef2, Myc, Pph13, Daxx, slbo, D, TfIIA-S, grau, CG15269, Rel, kay, dl, Ctr9, enok, Axud1, Xpd, exd, ro, Tet, btn, SREBP, maf-S, Klf15, run,
Bap111, srl, nclb, Kdm5, HLH54F, Sox102F, Adf1, Doc1, CG8312, mid, pb, ap, bs, Tip60, NFAT

Gene list: positive regulation of transcription, DNA-templated (GO:0045893)
